hypobetalipoproteinemia
Homo sapiens, Alliance of Genome Resources disease annotations

A hypolipoproteinemia characterized by permanently low levels of apolipoprotein B and LDL cholesterol resulting from an impaired ability to absorb and transport fats.

Identifier: DOID:1390
Synonyms: familial hypobetalipoproteinemia; FHBL; hypo beta lipoproteinemia; hypo beta lipoproteinemias; hypobetalipoproteinemias
Parent terms: is a hypolipoproteinemia
Child terms with annotated genes: chylomicron retention disease (3); familial hypobetalipoproteinemia 2 (2); familial hypobetalipoproteinemia 1 (1); abetalipoproteinemia (1)
Evidence codes: IAGP association of genotype and phenotype; IEP expression pattern

Associated genes (3):
- APOB (apolipoprotein B): implicated, IAGP PMID:3473077 | marker, IEP PMID:16728468
- APOC2 (apolipoprotein C2): marker, IEP PMID:2242096
- PCSK9 (proprotein convertase subtilisin/kexin type 9): implicated, IAGP PMID:16619215

Further genes annotated to more specific terms (5):
ANGPTL3, MTTP, SAR1B, SAR1A, PITPNA
